transit
Homo sapiens, Harmonizome dataset GeneRIF Biological Term Annotations

Set type: biological term
Association: gene-biological term associations from literature-supported statements describing functions of genes
Measurement: association by literature curation

Genes (59):
NDUFA9, IFNAR1, STX4, LRP5, TP73, SCAMP2, TGFB1, RAB7B, RAB9A, ACE, AR, KIT, KLB, AKT1, GBA1, TP53, CTBP2, MRC1, CNR1, CD44, INS, DKK1, DAG1, MAPT, NOS2,
PTGS2, FAAH, EGFR, SERPINE1, PTGS1, NPSR1, PTCH1, MICA, GNL3, COL1A2, FGFR4, KLRK1, MYH9, PIK3CA, VCAM1, AQP4, SORT1, CD4, CTBP1, XPO1, KIF4A, ANO1, CHRM3, ARF6, SLC9A5,
GPBAR1, EPS15, GPX4, CCND1, FOXA1, DYSF, CD24, PLAT, MDM2
